# protein phosphatase type 2A complex

Organism: Danio rerio
Source: Gene Ontology annotations
Aspect: cellular component
Evidence codes: IBA biological aspect of ancestor; IEA electronic annotation; ISS sequence or structural similarity

A protein complex that has protein serine/threonine phosphatase activity that is polycation-stimulated (PCS), being directly stimulated by protamine, polylysine, or histone H1; it constitutes a subclass of several enzymes activated by different histones and polylysine, and consists of catalytic, scaffolding, and regulatory subunits. The catalytic and scaffolding subunits form the core enzyme, and the holoenzyme also includes the regulatory subunit.

Genes annotated directly (4):
- ppp2r2d (protein phosphatase 2, regulatory subunit B, delta): part of, IEA; ISS; IBA
- ppp2r2bb (protein phosphatase 2, regulatory subunit B, beta b): part of, IEA
- ppp2r5ca (protein phosphatase 2, regulatory subunit B', gamma a): part of, IEA
- ppp2r2cb (protein phosphatase 2, regulatory subunit B, gamma b): part of, IEA

Genes annotated directly: part of, IEA; IBA (4):
ppp2r5b ppp2r5a ppp2r2aa ppp2r2ab

Genes annotated directly: part of, IBA (4):
ppp2r1ba, ppp2r3a, ppp2r3b, ptpa

Identifier: GO:0000159
Synonyms: PP2A complex
Parent terms: is a protein serine/threonine phosphatase complex
